# positive regulation of leaf senescence

Organism: Arabidopsis thaliana
Source: Gene Ontology annotations
Aspect: biological process
Evidence codes: IDA direct assay; IGI genetic interaction; IMP mutant phenotype

Any process that activates or increases the frequency, rate or extent of leaf senescence.

Genes annotated directly (22):
- NAC6 (NAC domain containing protein 6): involved in, IMP PMID:15295076; IMP PMID:19229035; IMP PMID:20113437; IMP PMID:21303842; 2 more
- WRKY71 (WRKY DNA-binding protein 71): involved in, IMP PMID:34296474
- AT4G34540 (NmrA-like negative transcriptional regulator family protein): acts upstream of or within, IMP PMID:30266040
- DA1 (DA1): acts upstream of or within, IMP PMID:28003326
- RAP2.10 (uncharacterized protein): acts upstream of or within, IMP PMID:32296455
- NAC046 (NAC domain containing protein 46): acts upstream of or within, IMP PMID:27021284
- MAPKKK18 (mitogen-activated protein kinase kinase kinase 18): involved in, IMP PMID:25680457
- AT3G12130 (KH domain-containing protein / zinc finger (CCCH type) family protein): acts upstream of or within, IMP PMID:29076025
- BB (RING/U-box superfamily protein): acts upstream of or within, IMP PMID:28003326
- AT3G44160 (Outer membrane OMP85 family protein): acts upstream of or within, IMP PMID:30792274
- ABF4 (ABRE binding factor 4): acts upstream of or within, IMP PMID:27373216
- WRKY42 (WRKY family transcription factor): involved in, IDA PMID:32634860
- NAC032 (NAC domain containing protein 32): involved in, IMP PMID:27388337
- AXR3 (AUX/IAA transcriptional regulator family protein): acts upstream of or within, IMP PMID:25324183
- NAC016 (NAC domain containing protein 16): involved in, IMP PMID:23926065
- AT5G06770 (KH domain-containing protein / zinc finger (CCCH type) family protein): acts upstream of or within, IMP PMID:29076025
- MAX2 (RNI-like superfamily protein): involved in, IMP PMID:11487692
- SAG101 (senescence-associated gene 101): involved in, IMP PMID:11971136
- SAUR36 (SAUR-like auxin-responsive protein family): acts upstream of or within, IMP PMID:23250625
- AT3G27930 (beta-galactosidase): acts upstream of or within, IMP PMID:27811077
- NAC3 (NAC domain containing protein 3): involved in, IMP PMID:21303842
- WRKY28 (WRKY DNA-binding protein 28): acts upstream of or within, IGI with FHY3 PMID:32152188; IMP PMID:32152188

Identifier: GO:1900057
Parent terms: is a positive regulation of developmental process; is a regulation of leaf senescence
Regulates: positively regulates leaf senescence
